# thymine transport

Organism: Canis lupus familiaris
Source: Gene Ontology annotations
Aspect: biological process
Evidence codes: IBA biological aspect of ancestor; IEA electronic annotation

The directed movement of thymine, 5-methyluracil, into, out of or within a cell, or between cells, by means of some agent such as a transporter or pore.

Genes annotated directly (2):
- SLC29A1 (solute carrier family 29 member 1): involved in, IEA
- SLC29A2 (solute carrier family 29 member 2): involved in, IBA; IEA

Identifier: GO:0035364
Synonyms: 5-methyluracil transport; thymine transmembrane transport
Parent terms: is a pyrimidine nucleobase transport
